# negative regulation of T cell mediated immune response to tumor cell

Organism: Bos taurus
Source: Gene Ontology annotations
Aspect: biological process
Evidence codes: IEA electronic annotation; ISS sequence or structural similarity

Any process that stops, prevents, or reduces the frequency, rate, or extent of a T cell mediated immune response to tumor cell.

Genes annotated directly (1):
- UFL1 (UFM1 specific ligase 1): involved in, IEA; ISS

Genes annotated directly: involved in, IEA (6):
CD274, IL4I1, LAG3, MAPK3, PDCD1, USP5

Identifier: GO:0002841
Synonyms: down regulation of T cell mediated immune response to tumor cell; down-regulation of T cell mediated immune response to tumor cell; downregulation of T cell mediated immune response to tumor cell; negative regulation of T cell mediated immune response to tumour cell; negative regulation of T lymphocyte mediated immune response to tumor cell; negative regulation of T-cell mediated immune response to tumor cell
Parent terms: is a negative regulation of T cell mediated immunity; is a negative regulation of immune response to tumor cell; is a regulation of T cell mediated immune response to tumor cell
Regulates: negatively regulates T cell mediated immune response to tumor cell
